FRS-mediated FGFR4 signaling
Rattus norvegicus, Reactome, Enrichment Map gene sets

Identifier: 10186515
Note: members projected from human orthologs

Genes (22):
- Fgf1 (fibroblast growth factor 1)
- Fgf16 (fibroblast growth factor 16)
- Fgf17 (fibroblast growth factor 17)
- Fgf18 (fibroblast growth factor 18)
- Fgf19 (fibroblast growth factor 19)
- Fgf2 (fibroblast growth factor 2)
- Fgf20 (fibroblast growth factor 20)
- Fgf23 (fibroblast growth factor 23)
- Fgf4 (fibroblast growth factor 4)
- Fgf6 (fibroblast growth factor 6)
- Fgf8 (fibroblast growth factor 8)
- Fgf9 (fibroblast growth factor 9)
- Fgfr4 (fibroblast growth factor receptor 4)
- Frs2 (fibroblast growth factor receptor substrate 2)
- Frs3 (fibroblast growth factor receptor substrate 3)
- Grb2 (growth factor receptor bound protein 2)
- Hras (HRas proto-oncogene, GTPase)
- Klb (klotho beta)
- Kras (KRAS proto-oncogene, GTPase)
- Nras (NRAS proto-oncogene, GTPase)
- Ptpn11 (protein tyrosine phosphatase, non-receptor type 11)
- Sos1 (SOS Ras/Rac guanine nucleotide exchange factor 1)
